# PMC4454074-srep10806-s1.pdf-17-ETS1 ETS1

Organism: Homo sapiens
Source: Enrichr library Rummagene transcription factors
Set type: gene sets mined from supplementary tables of open-access papers
Resource: https://rummagene.com/

Genes (27):
HNRNPLL HIRA ETV5 FOXP1 FBH1 GRIA3 FAM107B GFI1 HOXD4 GPBP1L1 FUT8 GALNT3 GRM3 RIPOR2 PIEZO2 HRAS FOXP3 GRID2IP FGF11 GRM5 GLDN HSPA4 GPR75 FSTL1 FNDC3A
GPR183 GGH

Study: PMC4454074
